Organism: Homo sapiens
Source: DSigDB
Evidence: approved drug, ChEMBL activity

Targets (2):
- VDR (vitamin D receptor): Potency 39810.7 nM
- MAPT (microtubule associated protein tau): Potency 25118.9 nM

Compound: pantoprazole
